Organism: Schizosaccharomyces pombe
Source: PomBase single-locus phenotype annotations

Genes whose perturbation gives this phenotype (7):
- htb1 (histone H2B Htb1): htb1-G52D-P102L (amino_acid_mutation, Not assayed or wild type, Western blot assay) PMID:38718864; htb1-K119R (amino_acid_mutation, Not assayed or wild type, Western blot assay) PMID:17363370; htb1-K119R (amino_acid_mutation, Not assayed or wild type, Western blot assay) PMID:40402811; 1 more
- rhp6 (ubiquitin-conjugating enzyme E2 2): rhp6delta (deletion, Western blot assay) PMID:17363370; rhp6delta (deletion, Western blot assay) PMID:24100010
- shf1 (histone H2B-K119 ubiquitin ligase complex (HULC) subunit Shf1): shf1delta (deletion, Western blot assay) PMID:17363370; shf1delta (deletion, Western blot assay) PMID:38718864
- brl1 (histone H2B-K119 ubiquitin ligase complex (HULC) subunit, ubiquitin-protein ligase E3 Brl1): brl1delta (deletion, Western blot assay) PMID:17363370
- prf1 (RNA polymerase II-associated Paf1 complex protein): prf1delta (deletion, Western blot assay) PMID:32366382; prf1delta (deletion, Western blot assay) PMID:24100010
- brl2 (histone H2B-K119 ubiquitin ligase complex (HULC) subunit, ubiquitin-protein ligase E3 Brl2): brl2delta (deletion, Western blot assay) PMID:17363370
- paf1 (RNA polymerase II-associated Paf1 complex protein): paf1delta (deletion, Western blot assay) PMID:24100010

Phenotype: abolished histone H2B-K119 ubiquitination during vegetative growth
A cellular process phenotype observed in the vegetative growth phase of the life cycle in which ubiquitination of lysine at position 119 of histone H2B does not occur. Lysine 119 corresponds to the conserved C-terminal lysine of H2B.
Identifier: FYPO:0002922
Synonyms: abolished histone H2B conserved C-terminal lysine ubiquitination during vegetative growth; histone H2B-K119 ubiquitination abolished during vegetative growth; histone H2B-K119 ubiquitination absent during vegetative growth
Parent terms: is a abnormal histone H2B-K119 ubiquitination during vegetative growth
